GO term: aspartate transmembrane transport
Species: Arabidopsis thaliana
Database: Gene Ontology annotations
Description: The process in which aspartate is transported across a lipid bilayer, from one side of a membrane to the other.
Identifier: GO:0015810
Parent terms: is a amino acid transmembrane transport; is a C4-dicarboxylate transport; is a acidic amino acid transport; is a nitrogen compound transport; is a carboxylic acid transmembrane transport
Child terms with annotated genes: L-aspartate transmembrane transport (1)
Aspect: biological process
Evidence codes: IDA direct assay

Genes annotated directly (1):
- AAP6 (amino acid permease 6): acts upstream of or within, IDA PMID:12148530

Further genes annotated to more specific terms (1):
- AT3G01760 (Transmembrane amino acid transporter family protein)
